Organism: Homo sapiens
Source: Enrichr library Rare Diseases GeneRIF Gene Lists
Set type: genes associated with a disease
Resource: https://www.ncbi.nlm.nih.gov/gene/about-generif

Genes (11):
- PROC (protein C, inactivator of coagulation factors Va and VIIIa)
- SERPINC1 (serpin family C member 1)
- F2 (coagulation factor II, thrombin)
- F5 (coagulation factor V)
- MTHFR (methylenetetrahydrofolate reductase)
- ALG1 (ALG1 chitobiosyldiphosphodolichol beta-mannosyltransferase)
- PROCR (protein C receptor)
- SERPINE1 (serpin family E member 1)
- FGA (fibrinogen alpha chain)
- PROS1 (protein S)
- PMM2 (phosphomannomutase 2)

Set: Congenital antithrombin deficiency
